# trans-Golgi network

Organism: Candidozyma auris
Source: Gene Ontology annotations
Aspect: cellular component
Evidence codes: IEA electronic annotation

The network of interconnected tubular and cisternal structures located within the Golgi apparatus on the side distal to the endoplasmic reticulum, from which secretory vesicles emerge. The trans-Golgi network is important in the later stages of protein secretion where it is thought to play a key role in the sorting and targeting of secreted proteins to the correct destination.

Genes annotated directly (1):
- B9J08_003473: located in, IEA

Further genes annotated to more specific terms (1):
- B9J08_003885

Identifier: GO:0005802
Synonyms: TGN; trans Golgi network
Parent terms: is a Golgi apparatus subcompartment
Child terms with annotated genes: trans-Golgi network membrane (1)
